GO2000778 positive regulation of interleukin 6 secretion
Homo sapiens, miEAA, miRWalk GO mature

microRNAs (4):
- hsa-let-7a-5p
- hsa-miR-1-3p
- hsa-miR-214-3p
- hsa-miR-877-3p
